Organism: Homo sapiens
Source: Rat Genome Database disease ontology annotations
Evidence codes: IAGP association of genotype and phenotype

Genes annotated directly (1):
- LRP12 (LDL receptor related protein 12): IAGP from OMIM

Disease: oculopharyngodistal myopathy 1
An oculopharyngodistal myopathy that is characterized by adult-onset ptosis, external ophthalmoplegia, facial muscle weakness, distal limb muscle weakness and atrophy, and pharyngeal involvement, resulting in dysphagia and dysarthria, and that has material basis in heterozygous trinucleotide repeat expansion (CGG) in the 5-prime untranslated region of the LRP12 gene on chromosome 8q22.
Identifier: DOID:0081297
Synonyms: OPDM1
Parent terms: is a autosomal dominant disease; is a oculopharyngodistal myopathy
